GO term: vacuole inheritance
Species: Candida albicans SC5314
Database: Gene Ontology annotations
Description: The distribution of vacuoles into daughter cells after mitosis or meiosis, mediated by interactions between vacuoles and the cytoskeleton.
Identifier: GO:0000011
Parent terms: is a vacuole organization; is a organelle inheritance
Aspect: biological process
Evidence codes: IBA biological aspect of ancestor; IMP mutant phenotype; ISS sequence or structural similarity

Genes annotated directly (8):
- FAB1 (1-phosphatidylinositol-3-phosphate 5-kinase): acts upstream of or within, IMP PMID:19040629
- PEP7 (Pep7p): acts upstream of or within, IMP PMID:19040629
- VAC7 (Vac7p): acts upstream of or within, IMP PMID:19040629 | involved in, IBA
- VAC8 (protein anchor): acts upstream of or within, IMP PMID:19040629; IMP PMID:16467476; ISS PMID:16467476
- VAM3 (SNAP receptor): acts upstream of or within, IMP PMID:19040629
- VPS16 (tethering complex subunit): acts upstream of or within, IMP PMID:19040629
- VPS41 (Vps41p): acts upstream of or within, IMP PMID:19040629
- YKT6 (palmitoyltransferase): acts upstream of or within, IMP PMID:19040629
